Transcription factor: Elk4 (ETS transcription factor ELK4)
Species: Mus musculus
Database: TFLink, small- and large-scale evidence

Targets (819):
1810024B03Rik, 4933427D14Rik, Aars2, Abhd10, Abhd12, Abhd4, Acap2, Acin1, Acp2, Acsm2, Actb, Actr10, Actr8, Adam5, Adk, Aen, Aftph, Agbl3, Ahcyl1, Aimp1, Aip, Ak1, Ak6, Ak9, Akt1s1,
Aldh1a7, Alg12, Alkbh3, Ankle2, Ankrd13a, Ankrd28, Anks3, Ap1m1, Ap1s3, Ap2a1, Ap2b1, Ap3m1, Ap4e1, Apobr, Arc, Arfip2, Arhgap1, Arhgap11a, Arhgap29, Arid3b, Ark2n, Armc9, Arpc4, Ate1, Atf6,
Atp5po, Atp6v0d1, Atp6v1g2, Atraid, AU040320, Aurka, Axl, Azin2, B3galt6, B4galt3, Bad, Bbc3, Bbip1, Bbs1, Bbs5, Bcl2l12, Bdp1, Blcap, Bloc1s5, Bola2, Btbd8, Btg2, Cabin1, Cacng2, Cadm1,
Cage1, Camkmt, Caml, Capzb, Catsper2, Cbl, Cbx5, Ccdc124, Ccdc13, Ccdc137, Ccdc157, Ccdc158, Ccdc25, Ccdc28a, Ccdc30, Ccdc34, Ccng1, Ccpg1, Cd300e, Cdc45, Cdin1, Cdk5rap2, Cdkn1a, Celsr3, Cenpl,
Cenpn, Cenpu, Cep162, Cep250, Cep290, Cers1, Cert1, Cetn2, Cfap184, Cfap20, Cfap251, Cfap263, Cfap298, Cfap36, Cfap57, Cfap91, Chd4, Cherp, Chfr, Chmp2b, Chmp3, Chmp6, Chordc1, Ciapin1, Cimap3,
Cimip5, Cinp, Ckap2, Clcn2, Clcn6, Clhc1, Cln3, Clstn1, Clta, Clxn, Cmc2, Cnst, Col26a1, Cops6, Coq4, Coq9, Cox11, Cox7a2l, Cplane2, Cradd, Creld2, Csnk2a2, Cstf1, Cstf2t, Cuedc2,
Cul4a, Cwc25, Cyb5d2, Cyb5r4, Cycs, Cyp4f16, D2hgdh, Dad1, Dalrd3, Dars2, Dcaf6, Dcun1d3, Ddhd1, Ddias, Ddit4, Ddx31, Dedd, Deptor, Dhfr, Dhx15, Dhx38, Dhx9, Diaph1, Dixdc1, Dlg4,
Dnaaf1, Dnaaf19, Dnaaf3, Dnaaf5, Dnah7b, Dnai2, Dnai7, Dnajb12, Dnajb6, Dnajc1, Dnajc10, Dnajc16, Dnhd1, Dnlz, Dnm3, Dnttip1, Dok2, Dpagt1, Dpcd, Dph6, Dpm1, Drosha, Dtwd1, Dusp18, Dusp5,
Dusp6, Dux, Dync1li2, Dync2h1, Dynll1, Dynlt2b, Dyrk1a, Dyrk3, E2f2, E4f1, Eaf2, Eapp, Ebna1bp2, Ech1, Eef1b2, Efl1, Eftud2, Egr1, Egr2, Egr4, Ehd3, Ehmt1, Eif2b2, Eif4e2, Emc3,
Emg1, Enkur, Ercc6l2, Erh, Etfbkmt, Etfrf1, Exo1, Exoc4, Exosc2, Fadd, Fam131a, Fam193b, Fam204a, Fam227b, Fam32a, Fam98a, Fam98b, Fancd2, Fanci, Fat1, Fbxo45, Fbxo46, Fbxw2, Fez1, Fig4,
Fitm2, Fiz1, Fndc11, Fos, Foxf1, Foxj1, Fsip1, Fto, Fut10, Fuz, Fxyd3, G3bp2, Galc, Gar1, Gata4, Gba1, Gbp2b, Gdap2, Gdf1, Get4, Ggnbp1, Ghdc, Gins1, Git2, Glb1l,
Glra1, Gm10684, Gm10715, Gm10717, Gm10719, Gm10720, Gm10722, Gm10941, Gm11060, Gm11168, Gm20458, Gm20479, Gm20695, Gm20715, Gm21738, Gm27029, Gm42688, Gm42878, Golgb1, Gpr137, Gprin1, Gpt2, Gtf3c4, Gtf3c6, Gusb,
Gzmk, Hacd2, Hadha, Hadhb, Hat1, Haus8, Hbp1, Hc, Hmmr, Homer1, Hoxa7, Hsdl1, Hsp90aa1, Hspa9, Hspbp1, Hspd1, Hspe1, Hydin, Icam1, Icmt, Ift22, Ift54, Ift57, Igsf9, Imp4,
Ing1, Ing4, Inka2, Inpp4b, Inpp5d, Ipo13, Ippk, Iqcg, Irag1, Irf3, Iscu, Ist1, Itln1, Izumo4, Jam3, Josd2, Kansl1, Kat7, Katnb1, Kcnb1, Khdc4, Kif18a, Kif1b, Kif9, Kifbp,
Klc1, Klhdc4, Klhl18, Kptn, Lamtor1, Laptm5, Large2, Lca5, Lca5l, Leng8, Lig4, Lmna, Lonp2, Lrr1, Lrrc28, Lrrc46, Lrrc56, Lrrc75b, Lrrc8a, Lrrc8d, Lrriq1, Lrsam1, Lyrm1, Lyrm4, Lyrm7,
Maea, Manf, Map2k5, Map3k14, Map6, Mapkapk5, Mapre3, Mast3, Mcl1, Mcm10, Mcmbp, Med25, Med7, Mettl15, Mettl17, Mettl3, Mff, Mfn1, Mfsd2b, Mgat1, Mgme1, Mib2, Micos10, Micos13, Mideas,
Miga1, Mkks, Mks1, Mmgt1, Mmp2, Mob3a, Mocs3, Mok, Morc3, Morn1, Mpc2, Mpdu1, Mrpl10, Mrpl18, Mrpl36, Mrpl44, Mrps18b, Mrps5, Msh2, Msh3, Msh4, Mthfr, Mtmr10, Mtnd1, Mtnd5,
Mtx1, Muc2, Mul1, Mus81, Myo9b, N4bp1, Naa60, Nabp2, Nagk, Nars1, Nat9, Ncdn, Ncln, Ncoa7, Ndc1, Ndufb5, Ndufs1, Ndufs2, Ndufs7, Nelfb, Nelfe, Neurod4, Nfe2l1, Nfix, Nfkbil1,
Nfya, Nif3l1, Nme6, Noc2l, Nopchap1, Notum, Nqo1, Nr1h3, Nr4a1, Nsdhl, Nsmce1, Nsun2, Nsun3, Nudcd2, Nudcd3, Nup35, Nup50, Nup85, Oard1, Oasl1, Odf2, Orai3, Os9, Osbpl11, Oscp1,
Oxa1l, Oxld1, Pagr1a, Pagr1b, Papolg, Parg, Pbx2, Pced1a, Pde5a, Pdia3, Pds5a, Per1, Per2, Pet100, Pex12, Pex16, Pex7, Pfdn6, Pgk1, Phb2, Phc2, Phlda3, Phtf1, Pi4ka, Pi4kb,
Pidd1, Pierce2, Piezo1, Pik3ca, Pik3r2, Pik3r4, Pin1, Pin4, Pitpna, Pkig, Pkp2, Pla2g6, Plin5, Plod3, Pnisr, Pnma1, Pofut2, Poglut1, Pold3, Poll, Polr2e, Polr2h, Polr2i, Pomgnt1, Pon3,
Ppil3, Ppil6, Ppp1r10, Ppp1r12b, Ppp1r16a, Ppp1r35, Ppp2r1a, Ppp2r3c, Ppp2r3d, Prdm6, Prdm9, Preb, Prepl, Prkar1b, Prorp, Prpsap1, Prr14, Psmb5, Psmd12, Psmd7, Psrc1, Ptbp1, Ptges3l, Ptpn6, Rab18,
Rabggtb, Rabl2, Racgap1, Rad17, Rad54l, Rae1, Ranbp10, Rbbp5, Rc3h1, Rcan1, Rcc1l, Rer1, Rev1, Rfc5, Rfx1, Rfx3, Rgs12, Rhbdf2, Ribc1, Rlf, Rnf169, Rnf24, Rnf25, Rnpepl1, Robo3,
Rpgrip1l, Rph3al, Rpl10, Rpl12, Rpl13a, Rpl18, Rpl27, Rpl30, Rpl35a, Rpn1, Rps12, Rps19, Rps27a, Rps27l, Rps6kb1, Rrm1, Rsu1, Rtca, Rundc1, Rxylt1, Sart3, Saxo2, Scrt1, Scyl3, Sde2,
Sdf4, Sdhaf3, Sec23b, Sec23ip, Selenok, Septin7, Serpinb6d, Sertad3, Sf3a1, Sf3a2, Sfi1, Sft2d1, Sgpl1, Shld1, Shmt1, Shoc2, Shprh, Sik1, Sik3, Skap2, Skic2, Skor1, Slc17a5, Slc20a1, Slc22a14,
Slc25a44, Slc2a9, Slc35b1, Slc38a12, Slc38a6, Slc39a9, Slc43a1, Slc5a6, Slc68a1, Slmap, Slx1b, Slx4ip, Smc1a, Smim43, Smn1, Smpd2, Snap25, Snap29, Snapc2, Snrnp200, Snrnp35, Snx5, Sp1, Spata31d1e, Spata31e2,
Sphk2, Sppl2a, Srd5a1, Srfbp1, Srgap2, Ssbp1, Ssbp2, Ssmem1, Stac2, Stam, Stk11ip, Stk16, Stk36, Stk38, Stk40, Stradb, Stx18, Stxbp4, Suclg1, Sulf2, Sult1b1, Sult4a1, Sys1, Syt5, Szrd1,
Tab3, Tac2, Tada2b, Tada3, Taf9, Tbc1d17, Tbcel, Tbck, Tcp1, Tctn1, Tdrp, Tecpr2, Tex50, Tfb2m, Thap1, Thap3, Thnsl1, Timm10b, Timm23, Tm9sf4, Tmed10, Tmed2, Tmem101, Tmem131, Tmem170b,
Tmem209, Tmem221, Tmem231, Tmem237, Tmem247, Tmem94, Tmtc3, Tmx4, Tob2, Tomm40l, Tor1a, Tor1aip1, Tor1aip2, Tpgs1, Tppp3, Traf4, Trak2, Trappc2b, Trim32, Trmt5, Trp53, Trp53inp1, Trrap, Trub2, Tsnaxip1,
Tspyl2, Ttll10, Ttll11, Tubd1, Tut7, Txndc15, Txndc17, Txnip, Txnl4b, Tyw2, Uba2, Uba52, Ubc, Ube2o, Ube2v1, Ube2v2, Ube3c, Ubr4, Ubxn6, Ufc1, Ufd1, Ufsp2, Unc5cl, Use1, Usf1,
Usp21, Usp22, Usp30, Usp31, Vamp4, Vars1, Vcf2, Vdac2, Vma22, Vps16, Vps35l, Vps36, Wbp2nl, Wdfy1, Wdr3, Wdr46, Wdr53, Wdr75, Wdr90, Wfdc3, Wrap53, Wwtr1, Xab2, Xrcc1, Xrn2,
Yeats2, Yif1a, Ywhae, Zbbx, Zbed6, Zbtb11, Zbtb16, Zbtb17, Zbtb40, Zbtb43, Zc3h11a, Zc3h15, Zc3h3, Zdhhc16, Zfhx3, Zfp12, Zfp365, Zfp384, Zfp408, Zfp524, Zfp563, Zfp597, Zfp598, Zfp617, Zfp658,
Zfp661, Zfp689, Zfp715, Zfp719, Zfp740, Zfp747, Zfp747l1, Zfp750, Zfp764, Zfp764l1, Zfp768, Zfp882, Zfp952, Zfp958, Zmat2, Znhit1, Zswim1, Zswim6, Zzef1
